Organism: Homo sapiens
Source: ChEA3 tissue library, fibroblast
Content: genes co-expressed with the factor in samples of this tissue

Co-expressed genes (300):
USHBP1, SLC4A5, ACACB, TINCR, ZNF554, AC010886.2, GALR1, RILPL2, LRRC57, IL40, GOLGA6L22, WDR17, FTLP10, DRAXIN, ZNF506, CEP250, CHRNA7, MAK, FCRL1, SHISAL2A, MPV17L, PNPLA1, AMD1P4, DIP2A, CTB-1048E9.7,
RPS3AP40, ANOS2P, IL2RA, ZNF891, UNC13C, AC009961.2, ZNF583, ADGRG4, PXYLP1, CCDC30, CPAMD8, CA5A, RP11-713H12.1, SCAI, C8orf74, RPS6KA5, AGBL4, MRPS17P1, AIM2, CRX, DSTYK, DNAJC5G, IGHVII-20-3, ABHD1, ATP6V0A2,
CATSPERB, STAP2, BARX2, NFAM1, DNAAF6, CA6, VMAC, CHST12, RP11-111M22.2, KIF6, SPATA21, RDH13, RP11-617J18.1, LY9, RP11-307A17.2, WHAMM, ZBTB8B, TLR10, IGSF6, ZNF556, KLRD1, ZNF793, NCR1, CXCR2, TMEM134,
LRG1, TEX13C, PDE4C, FN3K, DCDC1, CATSPERG, SYNE4, RPS6KA3, IFNLR1, GSDMA, SLC29A4, RP11-555K12.1, CEP19, MED15P9, CCDC122, IKZF3, TSLIG3C, TMPRSS2, MRPS33, ANKRD36BP2, LINC02210, RPL23AP21, CCDC158, AL354828.1, SRGAP1,
CCDC27, HINFP, RP11-7G12.1, CNKSR3, EFCAB11, DRC7, SEPTIN12, KCNB1, DOC2B, SCML4, KRTAP9-6, ZNF844, RNFT2, ZNF8, ABHD18, ASB18, CCR4, CCDC38, PRRG4, TRIT1, ZNF383, TERB1, SPACA6, ZKSCAN3, METTL2B,
KLHL33, FAM221A, ITGAD, RNASEK-C17orf49, GTF2IP11, TMEM68, STMND1, DHODH, ATP1A2, NKAP, SPN, CNR2, HMGB1P39, SLITRK5, SH2D3A, ZNF26, PPP5D1P, DNAJC7, RPL32P3, GLB1L2, AC007969.5, CTB-134H23.3, ONECUT3, ZNF527, ZNF347,
SLC60A1, FLCN, ZNF200, CYP4F3, MARVELD3, NOTO, SPACA9, SANBR, MISO1, PRR13P5, ZNF674, ZNF70, PAAF1, RTN3P1, ZBTB25, TOMM7, RP11-548H18.2, ZNF430, PCDHA4, NARF, CFAP92, TCAF2, DENND5B, ZNG1F, HPSE,
TIPE1, SULT1C4, KCNG4, C2orf92, FCAR, CARF, RPL7P41, PTCHD1, RTBDN, FAM227A, ZNF713, CLK4, NWD1, UBE2Q2P2, CMBL, CMB9-22P13.1, SPATA6L, TLCD2, ORAI2, PNPT1, HIF3A, AC016691.2, TPT1P6, CYTH4, MORN3,
KLHL35, SLC44A3-AS1, TSGA13, PLEKHD1, HCAR1, XKR4, KLK11, WHAMMP2, PIAS2, B3GNT4, RP11-454F8.2, RBM22P2, TBC1D30, SPATA17, SHE, BORCS8, MAPK13, ZNF397, IAPP, ELOCP33, TMEM91, MCCC2, HLA-DQA1, ARID3A, GPALPP1,
ACOT11, ZC3H12D, PTPN3, AC110926.4, HSP90AB7P, ZIK1P1, FFAR2, RRN3P3, DOC2A, ZNF785, HMGB1P8, ST3GAL6, ZNF721, TIAM2, ZNF431, BCL2L14, TNFRSF9, CHST6, TMEM192, ACBD7, NPFFR1, SLC25A16, TCF23, RP11-288H12.3, EPC1,
ACSL6, CD226, MOGAT3, MGAT4C, LAT2, OR7D2, MAB21L3, NOL9, C4orf36, ZDHHC15, RP11-515E23.1, PDZD7, SPIRE2, AC016712.1, CNDP1, SLC35A3, AC005281.1, NOS1, AC074019.2, ATP1A4, HNRNPA1P40, RP11-1348G14.1, TMPRSS3, NEK5, PPIL6,
DUOX1, SRPK3, DISP2, PGM5P2, ZSWIM7, HELB, VRK3, LIPH, RAD52, ACAP1, DENND2C, ZNF99, LDB3, ADGRE2, GYG2, PIGR, MEFV, RP11-266L9.1, ZNF670-ZNF695, TRIM72, ASPA, CIITA, OVOS2P, SLC52A1, CTD-2521M24.4

Transcription factor: ZBTB8A (zinc finger and BTB domain containing 8A)
